Gene set: dysplasias
Species: Homo sapiens
Database: Harmonizome dataset GeneRIF Biological Term Annotations
Set type: biological term
Association: gene-biological term associations from literature-supported statements describing functions of genes
Measurement: association by literature curation

Genes (30):
DLX3, IL17RA, SHOX, SLC35D1, IL17A, CHUK, TRPV4, COMP, PTEN, FBN2, TP53, IRF6, TP63, FGFR3, STK11, CALB2, TWIST2, S100A8, TGFB1, CDX2, KRT85, COL2A1, TSC1, FLNB, TPH1,
FBN1, HTR1B, TSC2, GJA1, FZD6
